GO term: regulation of neuroinflammatory response
Species: Homo sapiens
Database: Gene Ontology annotations
Description: Any process that modulates the frequency, rate or extent of neuroinflammatory response.
Identifier: GO:0150077
Parent terms: is a regulation of inflammatory response
Regulates: regulates neuroinflammatory response
Child terms with annotated genes: positive regulation of neuroinflammatory response (21); negative regulation of neuroinflammatory response (20); regulation of microglial cell activation (18)
Aspect: biological process
Evidence codes: IEA electronic annotation; ISS sequence or structural similarity; TAS traceable author statement

Genes annotated directly (10):
- CD200 (CD200 molecule): involved in, ISS (occurs in nervous system)
- SPHK1 (sphingosine kinase 1): involved in, ISS; IEA
- CD200R1 (CD200 receptor 1): involved in, IEA; ISS (occurs in nervous system)
- DAGLA (diacylglycerol lipase alpha): involved in, ISS; IEA
- MMP9 (matrix metallopeptidase 9): involved in, TAS (occurs in microglial cell; part of cellular response to lipopolysaccharide) PMID:25049354
- PTGS2 (prostaglandin-endoperoxide synthase 2): involved in, ISS; IEA
- CD200R1L (CD200 receptor 1 like): involved in, IEA
- IL6 (interleukin 6): involved in, TAS PMID:29702085
- TNFRSF1B (TNF receptor superfamily member 1B): involved in, ISS (occurs in microglial cell; occurs in spinal cord; occurs in microglial cell; occurs in spleen; regulates T cell proliferation); IEA
- MMP3 (matrix metallopeptidase 3): involved in, TAS (occurs in microglial cell; part of cellular response to lipopolysaccharide) PMID:25049354

Further genes annotated to more specific terms (36):
- CALHM2 (calcium homeostasis modulator family member 2)
- CCL3 (C-C motif chemokine ligand 3)
- CCL5 (C-C motif chemokine ligand 5)
- CCR1 (C-C motif chemokine receptor 1)
- CST7 (cystatin F)
- CX3CL1 (C-X3-C motif chemokine ligand 1)
- GRN (granulin precursor)
- IGF1 (insulin like growth factor 1)
- IL18 (interleukin 18)
- IL1B (interleukin 1 beta)
- IL33 (interleukin 33)
- IL4 (interleukin 4)
- LDLR (low density lipoprotein receptor)
- LRRK2 (leucine rich repeat kinase 2)
- MAPK1 (mitogen-activated protein kinase 1)
- MAPK3 (mitogen-activated protein kinase 3)
- MIR142 (microRNA 142)
- MIR181B1 (microRNA 181b-1)
- MIR181C (microRNA 181c)
- MIR195 (microRNA 195)
- MIR206 (microRNA 206)
- MIR26A1 (microRNA 26a-1)
- MMP8 (matrix metallopeptidase 8)
- MT-RNR2 (mitochondrially encoded 16S RNA)
- NR1D1 (nuclear receptor subfamily 1 group D member 1)
- NUPR1 (nuclear protein 1, transcriptional regulator)
- PLCG2 (phospholipase C gamma 2)
- PTPRC (protein tyrosine phosphatase receptor type C)
- SBNO1 (strawberry notch homolog 1)
- STAP1 (signal transducing adaptor family member 1)
- SYT11 (synaptotagmin 11)
- TAFA3 (TAFA chemokine like family member 3)
- TNF (tumor necrosis factor)
- TREM2 (triggering receptor expressed on myeloid cells 2)
- TTBK1 (tau tubulin kinase 1)
- TTC1 (tetratricopeptide repeat domain 1)
